Organism: Homo sapiens
Source: Enrichr library DisGeNET
Set type: genes associated with a disease
Resource: https://www.disgenet.org

Genes (10):
AMT, GCSH, GLDC, GLRX5, MMAA, MMAB, MMUT, NFU1, PCCA, PCCB

Gene list: Hyperglycinemia
